Curated Gene Ontology annotations of one organism
Evidence codes: ISS sequence or structural similarity

cardiolipin binding (molecular function, GO:1901612)
- UCP1 (Mitochondrial brown fat uncoupling protein 1): enables, ISS

long-chain fatty acid binding (molecular function, GO:0036041)
- UCP1: enables, ISS

oxidative phosphorylation uncoupler activity (molecular function, GO:0017077)
- UCP1: enables, ISS

purine ribonucleotide binding (molecular function, GO:0032555)
- UCP1: enables, ISS

adaptive thermogenesis (biological process, GO:1990845)
- UCP1: involved in, ISS

cellular response to fatty acid (biological process, GO:0071398)
- UCP1: involved in, ISS

cellular response to hormone stimulus (biological process, GO:0032870)
- UCP1: involved in, ISS

cellular response to reactive oxygen species (biological process, GO:0034614)
- UCP1: involved in, ISS

mitochondrial transmembrane transport (biological process, GO:1990542)
- UCP1: involved in, ISS

proton transmembrane transport (biological process, GO:1902600)
- UCP1: involved in, ISS

regulation of reactive oxygen species biosynthetic process (biological process, GO:1903426)
- UCP1: involved in, ISS

response to nutrient levels (biological process, GO:0031667)
- UCP1: involved in, ISS

response to temperature stimulus (biological process, GO:0009266)
- UCP1: involved in, ISS

mitochondrial inner membrane (cellular component, GO:0005743)
- UCP1: located in, ISS

Organism: Ochotona dauurica
